TG(20:2n6/16:1(9Z)/22:4(7Z,10Z,13Z,16Z))
Homo sapiens, Harmonizome dataset HMDB Metabolites of Enzymes

Link: http://www.hmdb.ca/metabolites/HMDB53372
Set type: metabolite
Association: protein-metabolite associations by manual literature curation
Measurement: association by literature curation

Genes (34):
- APOA1 (apolipoprotein A1)
- APOA4 (apolipoprotein A4)
- APOA5 (apolipoprotein A5)
- APOB (apolipoprotein B)
- APOC3 (apolipoprotein C3)
- APOE (apolipoprotein E)
- CD36 (CD36 molecule (CD36 blood group))
- CEL (carboxyl ester lipase)
- CES1 (carboxylesterase 1)
- CETP (cholesteryl ester transfer protein)
- CPT1A (carnitine palmitoyltransferase 1A)
- CPT1B (carnitine palmitoyltransferase 1B)
- CPT2 (carnitine palmitoyltransferase 2)
- DGAT1 (diacylglycerol O-acyltransferase 1)
- DGAT2 (diacylglycerol O-acyltransferase 2)
- LIPA (lipase A, lysosomal acid type)
- LIPC (lipase C, hepatic type)
- LIPE (lipase E, hormone sensitive type)
- LIPF (lipase F, gastric type)
- LIPG (lipase G, endothelial type)
- LPL (lipoprotein lipase)
- MGLL (monoglyceride lipase)
- MOGAT1 (monoacylglycerol O-acyltransferase 1)
- MOGAT2 (monoacylglycerol O-acyltransferase 2)
- MOGAT3 (monoacylglycerol O-acyltransferase 3)
- MTTP (microsomal triglyceride transfer protein)
- P4HB (prolyl 4-hydroxylase subunit beta)
- PLB1 (phospholipase B1)
- PNLIP (pancreatic lipase)
- PNLIPRP1 (pancreatic lipase related protein 1)
- PNLIPRP2 (pancreatic lipase related protein 2 (gene/pseudogene))
- PNPLA3 (patatin like domain 3, 1-acylglycerol-3-phosphate O-acyltransferase)
- PNPLA4 (patatin like domain 4, phospholipase and triacylglycerol lipase)
- SLC27A1 (solute carrier family 27 member 1)
